microRNA set: GCN1
Species: Homo sapiens
Database: miEAA, NPInter mature

microRNAs (7):
hsa-miR-185-3p, hsa-miR-1293, hsa-miR-425-5p, hsa-miR-328-3p, hsa-miR-221-3p, hsa-miR-1226-3p, hsa-miR-149-3p
